# Zika fever

Organism: Xenopus laevis
Source: Alliance of Genome Resources disease annotations
Evidence codes: IEA electronic annotation

A viral infectious disease that has material basis in Zika virus (Orthoflavivirus zikaense), which is transmitted by Aedes aegypti mosquitoes and targets neural progenitor cells and neuronal cells in all stages of maturity and has symptom fever, has symptom rash, has symptom headaches and has symptom joint pain.

Associated genes (2):
- stat2.L (signal transducer and activator of transcription 2 L homeolog): implicated via orthology, IEA based on STAT2 (Hsa)
- stat2.S (signal transducer and activator of transcription 2 S homeolog): implicated via orthology, IEA based on STAT2 (Hsa)

Identifier: DOID:0060478
Synonyms: Zika virus disease; Zika virus infection
Parent terms: is a Flavivirus Infections; is a Arbovirus Infections
